Disease: Crouzon syndrome-acanthosis nigricans syndrome
Species: Homo sapiens
Database: Orphanet rare diseases and associated genes
Description: Crouzon syndrome with acanthosis nigricans (CAN) is a very rare, clinically heterogeneous form of faciocraniostenosis with Crouzon-like features and premature synostosis of cranial sutures (Crouzon disease), associated with acanthosis nigricans (AN).
Identifier: ORPHA:93262
Parent terms: is a Syndromic craniosynostosis; is a Craniostenosis with strabismus

Associated genes (1):
- FGFR3 (fibroblast growth factor receptor 3): disease-causing germline mutation(s), PMID:20301628
